autosomal recessive nonsyndromic deafness 111
Danio rerio, Alliance of Genome Resources disease annotations

An autosomal recessive nonsyndromic deafness characterized by early-onset, moderate to severe sensorineural hearing loss with no vestibular involvement that has material basis in homozygous or compound heterozygous mutation in the MPZL2 gene on chromosome 11q23.33.

Identifier: DOID:0111640
Synonyms: autosomal recessive deafness 111; DFNB111; HEARING LOSS, AUTOSOMAL RECESSIVE 111; MPZL2-related condition
Parent terms: is a autosomal recessive nonsyndromic deafness
Evidence codes: IEA electronic annotation

Associated genes (1):
- mpzl2b (myelin protein zero-like 2b): implicated via orthology, IEA based on MPZL2 (Hsa), Mpzl2 (Mmu)
